Organism: Xenopus tropicalis
Source: Alliance of Genome Resources disease annotations
Evidence codes: IEA electronic annotation

Associated genes (1):
- stat5b (signal transducer and activator of transcription 5B): implicated via orthology, IEA based on STAT5B (Hsa), stat5a (Dre)

Disease: growth hormone insensitivity syndrome with immune dysregulation 1
A syndrome that is characterized by short stature due to insensitivity to growth hormone and that has material basis in homozygous mutation in the STAT5B gene on chromosome 17q21.
Identifier: DOID:0080836
Synonyms: GHISID1; growth hormone insensitivity due to postreceptor defect; growth hormone insensitivity syndrome with immune dysregulation 1, autosomal recessive; growth hormone insensitivity with immune dysregulation 1; growth hormone insensitivity with immune dysregulation 1, autosomal recessive; growth hormone insensitivity with immunodeficiency
Parent terms: is a autosomal recessive disease; is a Growth Hormone Insensitivity with Immune Dysregulation
